LINC00244
Homo sapiens, Enrichr library lncHUB lncRNA Co-Expression

Set type: genes whose expression correlates most with the named gene across public RNA-seq samples
Resource: https://amp.pharm.mssm.edu/lnchub/

Genes (100):
CANT1, MNX1, PEX10, TSPAN1, SIM2, FAM185A, PRAC2, ZNF350, DECR2, RNF43, CDX2, PILRB, EPS8L3, CPNE7, TRPM4, PNPLA7, ZNF761, ZNF615, HOXA3, HOXB13, PDE9A, IFRD2, TRABD2A, TMEM168, FCSK,
ENGASE, PRAC1, CAPN10, D2HGDH, ARHGEF38, STAP2, RAB3B, MOGAT3, TTLL2, ATP2C2, RASSF7, CUX2, FAAH, FBXL8, CHDH, KLK3, MAP7, RFPL2, PHOSPHO2, ANKS4B, PABPC1L2A, SATB2, ABHD11, RABEP2, GK5,
R3HDML, TMEM63A, REPIN1, GMDS, HNF1A, PICK1, GGT1, CACNA1D, PABPC1L2B, SMIM31, LRRC75B, GGTLC2, CMPK1, CPNE4, SPIRE2, ZNF511, ICA1, KRTAP5-1, TMEM141, ERG, C9orf152, GPR160, STX19, ENTPD6, SLC26A6,
WNK2, NEK3, DUS1L, ERICH6B, ZNF789, MSH5-SAPCD1, ANO9, GET4, LRRC26, HNF4A, SAPCD1, NAA60, SLC44A4, CCDC183, MPC2, ANO7, CDK10, GPR35, CRACR2B, COG3, ANKZF1, FAM3D, NHERF4, RNF32, GLB1L2
